Organism: Mus musculus (genes given as human orthologs)
Source: Harmonizome dataset MPO Gene-Phenotype Associations
Set type: phenotype
Association: gene-phenotype associations from phenotyping studies of knockout mice
Measurement: association by various assays depending on phenotype

Genes (11):
- APEX1 (apurinic/apyrimidinic endodeoxyribonuclease 1)
- CHD2 (chromodomain helicase DNA binding protein 2)
- TREX1 (three prime repair exonuclease 1)
- MMP9 (matrix metallopeptidase 9)
- CLU (clusterin)
- CTLA4 (cytotoxic T-lymphocyte associated protein 4)
- SOCS1 (suppressor of cytokine signaling 1)
- DMD (dystrophin)
- TICAM1 (TIR domain containing adaptor molecule 1)
- BCL6 (BCL6 transcription repressor)
- TGFB1 (transforming growth factor beta 1)

Gene list: myocarditis
An extrinsic cardiomyopathy that is characterized as an inflammation of the heart muscle. (Human Disease Ontology, DOID_820)
Link: http://www.informatics.jax.org/searches/Phat.cgi?id=MP:0001856
